# PMC6863034 F4

Organism: Homo sapiens
Source: Enrichr library PFOCR Pathways 2023
Set type: genes read from a pathway figure of a published paper
Resource: https://pfocr.wikipathways.org/

Genes (16):
- ITGA3 (integrin subunit alpha 3)
- FLNA (filamin A)
- CXCL1 (C-X-C motif chemokine ligand 1)
- CLEC4D (C-type lectin domain family 4 member D)
- IGF1 (insulin like growth factor 1)
- STAT3 (signal transducer and activator of transcription 3)
- MYC (MYC proto-oncogene, bHLH transcription factor)
- ITGA5 (integrin subunit alpha 5)
- MMP3 (matrix metallopeptidase 3)
- ITGA6 (integrin subunit alpha 6)
- ADAM8 (ADAM metallopeptidase domain 8)
- ITGAM (integrin subunit alpha M)
- THBS1 (thrombospondin 1)
- CD44 (CD44 molecule (IN blood group))
- RAP2B (RAP2B, member of RAS oncogene family)
- LOX (lysyl oxidase)

Study: PMC6863034
